Organism: Homo sapiens
Source: miEAA, NPInter mature

microRNAs (12):
- hsa-miR-6766-3p
- hsa-miR-30e-3p
- hsa-miR-4782-3p
- hsa-miR-30d-3p
- hsa-miR-219a-1-3p
- hsa-miR-1279
- hsa-miR-30c-1-3p
- hsa-miR-145-5p
- hsa-miR-30b-3p
- hsa-miR-9-3p
- hsa-miR-30a-3p
- hsa-miR-1271-3p

microRNA set: ERG
